Set: POMZP3
Species: Homo sapiens
Database: Harmonizome dataset Pathway Commons Protein-Protein Interactions
Description: POM121 and ZP3 fusion. This gene appears to have resulted from a fusion of DNA sequences derived from 2 distinct loci, specifically through the duplication of two internal exons from the POM121 gene and four 3' exons from the ZP3 gene. The 5' end of this gene is similar to the 5` coding region of the POM121 gene which encodes an integral nuclear pore membrane protein. However, the protein encoded by this gene lacks the nuclear pore localization motif. The 3' end of this gene is similar to the last 4 exons of the zona pellucida glycoprotein 3 (ZP3) gene and the encoded protein retains one zona pellucida domain. Multiple protein isoforms are encoded by transcript variants of this gene. [provided by RefSeq, Jul 2008] (NCBI Entrez Gene Database, 22932)
Link: http://www.ncbi.nlm.nih.gov/gene/22932
Set type: interacting protein
Association: protein-protein associations from low-throughput or high-throughput protein-protein interaction data
Measurement: association by data aggregation

Genes (4):
BARD1 UBC APP NMI
